Gene set: hsa-miR-324-5p
Species: Homo sapiens
Database: Harmonizome dataset TargetScan Predicted Nonconserved microRNA Targets
Link: http://www.targetscan.org/cgi-bin/targetscan/vert_70/targetscan.cgi?mirg=hsa-miR-324-5p
Set type: microRNA
Association: target gene-microRNA associations predicted using nonconserved miRNA seed sequences
Measurement: association by computational motif search

Genes (290):
SRP9, SASS6, PIGM, ZNF597, CMTM4, HOXA2, ZNF175, ZNF776, OXGR1, SLC35D3, NXPE1, ZNF197, ENSA, FIGNL1, NLRP11, ZNF185, DRAM1, MCPH1, CPT1A, SMIM13, RPA2, RASAL2, CRTAM, CBLN2, ZFP3,
MTMR3, ST3GAL1, USP6NL, RHCG, ZBTB5, CACNA2D4, OCEL1, ATG7, ZNF37A, HOXA11, SHROOM3, FAXDC2, CLEC4M, S1PR4, AWAT2, PRR20B, USB1, PRR20A, PRR20C, AGTRAP, AQP9, SHPK, CFAP410, EPB41L4B, SPTBN1,
PRR20E, PRR20D, POLR2C, PRR34, TRIP13, TXNRD1, RNF185, TMEM37, DTNA, C19orf73, CYTH4, TMEM141, RACGAP1, CRABP1, ENTREP1, PNPLA6, PGBD5, THAP11, TNNC1, MAFK, EZH1, SULT2A1, NOL9, CD274, CA12,
OTULIN, NCLN, CNTNAP5, DAND5, TIMM22, SATB1, MYO7A, OTOR, HMGXB3, REEP4, RNF214, VPS37C, SLC19A3, UAP1L1, STRADA, PRELID1, TMEM35A, GDF2, THEMIS2, XG, CTLA4, COG5, ZYX, HLA-DOA, PTPN18,
TMEM8B, FGFBP3, KIAA0408, DNAJC11, ERC1, APLP2, MOSMO, TM4SF20, CD300LB, TMEM63A, STBD1, HOXA9, GEMIN8, E2F7, LOC100506422, ASB11, NDE1, TMEM63B, SYNPO, DBNL, TMEM52B, P2RY13, ZNF148, CHRNA4, CACNG8,
TXNDC5, MED22, RUBCNL, CIAO1, SLC5A1, SYS1, HNRNPDL, F13A1, SLC35B2, PRAMEF12, POLDIP3, OPTN, CAMKK1, CDK18, SGO1, ZNF324, NKAIN4, UBE2I, IMPDH1, TXLNG, INAVA, GTF3C3, INPPL1, MGLL, HTRA3,
KHK, PHETA1, ADCYAP1, RTL5, NCAN, VASP, ACTRT3, LARS2, ALDH7A1, SEMA4B, OTUD3, MTBP, RNF26, GALR1, ISY1, PFKFB4, MYOD1, RALGAPB, TCAIM, MRAS, IL17D, NAPB, PRNP, SFTA2, SOBP,
SLC28A1, KCTD17, HEPHL1, H2AZ2, NRL, C3orf18, TMEM235, JUP, KIAA0513, SLC12A6, VSTM2L, GIMAP6, SLC25A32, EPHX2, LOC200726, CHST15, DENND1A, NRIP2, HFE, RAD52, CMKLR1, SUMO3, ETS1, NAP1L1, BAIAP3,
GARRE1, RYK, PTPRD, CTC1, MLC1, NCAPH, GTPBP10, SLC35E1, CCDC68, SUSD6, PRMT2IP, CD33, RTL10, ZSCAN25, TLDC2, CFAP77, APRG1, DTX1, HPN, FAM163A, MYLK3, ATP2B2, HLA-DQA2, NT5DC3, EMILIN2,
ADPRH, LRRC3, TMEM130, GSTM4, TMEM50A, ZNF783, ZDHHC3, CLMP, AXL, SLC24A4, SACK1A, NEUROD4, TCF4, ERLIN2, LMBR1, S100A16, SLC36A3, MGA, ARHGDIA, COA4, NTRK3, LY9, RNASEH2C, MAML2, DISC1,
LTBP2, FCHO2, RASA3, ST8SIA4, DGKI, ANKRD34C, MMRN1, ENY2, NEK3, RBBP4, HIRIP3, AADACL3, SYNGR2, SERPINB6, TMEM129, SERF2, TSPYL5, YWHAQ, IDH3A, MIER1, ZNRF2, MRPL42, CCSER2, ARL11, FAM53B,
NOP58, RBM18, CBLN4, NT5C3B, BTRC, SRGAP1, ROCK1, FAM169BP, CCL13, RIPOR3, BBX, BBS12, PDE1A, LHFPL4, PM20D1
